# ccrl2

Organism: Homo sapiens
Source: Harmonizome dataset GeneRIF Biological Term Annotations
Set type: biological term
Association: gene-biological term associations from literature-supported statements describing functions of genes
Measurement: association by literature curation

chemokine (C-C motif) receptor-like 2. This gene encodes a chemokine receptor like protein, which is predicted to be a seven transmembrane protein and most closely related to CCR1. Chemokines and their receptors mediated signal transduction are critical for the recruitment of effector immune cells to the site of inflammation. This gene is expressed at high levels in primary neutrophils and primary monocytes, and is further upregulated on neutrophil activation and during monocyte to macrophage differentiation. The function of this gene is unknown. This gene is mapped to the region where the chemokine receptor gene cluster is located. [provided by RefSeq, Jul 2008] (NCBI Entrez Gene Database, 9034)

Genes (2):
CCRL2 RARRES2
